Organism: Schizosaccharomyces pombe
Source: PomBase single-locus phenotype annotations

Genes whose perturbation gives this phenotype (2):
- mit1 (SHREC complex ATP-dependent chromatin remodeller Mit1): mit1delta (deletion, Chromatin immunoprecipitation experiment) PMID:24662054
- tas3 (RITS complex subunit 3): tas3-W265A,G266A (amino_acid_mutation, Not assayed or wild type, Co-immunoprecipitation experiment) PMID:17531816

Phenotype: normal chromatin binding at centromere outer repeat
A molecular function phenotype in which the occurrence of chromatin binding by a gene product (usually a protein) in a mutant is normal (i.e. indistinguishable from wild type) at the centromere outer repeat region.
Identifier: FYPO:0005930
Synonyms: normal chromatin binding at centromere otr; normal chromatin binding at centromere outer repeat region; normal chromatin binding at centromeric outer repeat region
Parent terms: is a normal chromatin binding
